Organism: Homo sapiens
Source: GTRD 20.06
Method: at least one ChIP-seq meta-cluster of the factor in the promoter, -1000 to +100 bp from the transcription start site

Bound genes (26):
AC022884.1, CASKIN2, CWH43, CYP1D1P, DIP2C, ENSG00000105793, ENSG00000246982, ENSG00000260269, ENSG00000264000, ENSG00000280440, FAM66C, FLCN, G6PC1, ILK, LCP1, LOC105375747, MIR3925, PPIP5K2, PPP2R5C, PRKCH, RNU6-199P, ROCK1, SENP5, TBC1D9B, Y_RNA,
ZSWIM1

Factor: WIZ (WIZ zinc finger)
